ZNF716 (zinc finger protein 716)
Homo sapiens, ChEA3 tissue library, lymphatic

Content: genes co-expressed with the factor in samples of this tissue

Co-expressed genes (300):
TMEM213 HRH4 NIFKP4 GPR157 RP11-124D2.7 PGPEP1L CCDC74BP1 RPL7P32 G6PC2 DOCK8-AS1 TCEA1P4 RP11-290L1.4 C1orf167 RP4-778K6.1 HNRNPA3P4 RP11-488C13.1 RAB1C RP11-39C10.1 VN1R2 ERN2 WIZP1 MTND5P24 KRT8P48 TAGLN2P1 PIGHP1
ASB18 RP11-438L7.3 AC005488.11 XXBAC-BPG541D20.6 ERVFRD-3 TMEM169 MXRA5Y PLEKHA3P1 XXBAC-BCX360G3.2 XXBAC-BPG554J19.2 RPL5P4 MIEF2 LIPN ATP8A2P2 RP11-104G3.7 SYS1-DBNDD2 KIF3A SIX3 AGBL3 OR7D2 AC007229.3 RP11-177C12.1 TESMIN CDSN MCEMP1
ANKRD34A NUS1P1 SYN3 AC006014.8 MSS51 KREMEN1 RP11-648O15.1 NPM1P33 ZSCAN22 PLPPR3 CTD-2006C1.13 TPMTP1 MTCO1P2 RLIMP2 GALNT17 CH17-64J14.4 COL9A1 SMIM1 DOK7 PSTK MRPL37P1 CYP4F22 AC069368.3 RSPH4A SLC36A4
CHST5 SLC16A12 RASGRP4 LLNLF-173C4.1 DSTYK RP11-453N18.1 CCDC198 PRSS27 ELP4 ACBD7 TMC7 IGLV1-36 RPLP0P2 FOXF2 ASPDH FRRS1L IMPG2 BTBD19 ZNF563 TMEM11 DORIP1 DNAH7 FFAR2 BRD7P4 CCDC27
LCN15 URAHP PRELID3A SMYD4 GAS2 HSD17B1 CAMK1D RIT1 KLHL2P1 RP11-175P13.3 ZBTB3 NICN1 GPR141 C1orf52 GS1-124K5.12 CTD-2207L17.1 SLC49A4 ZNF876P AGBL5 PPP1R14D GDPD1 RP11-514O12.4 EMC3-AS1 RP11-93O17.2 FOXK1
UPB1 ZNF197 ESYT3 ZNF554 DIABLO DIXDC1 ADGRE4P PGR RP11-153I24.5 LMTK2 HOXD4 MFAP1 ST20 MTRNR2L13 NPAS3 REM2 CMC2 AC007040.11 ABC13-47656900H15.1 RAB3D FAABTP SLC26A8 CTAGE15 MPP4 RPL23AP7
MTF1 LLNLF-173C4.2 INSYN2A GAPVD1 RP11-326A19.5 OR5AK4P TYW1B STK40 SPAST TMEM170B STAG3L1 CNNM2 FBXW11 PLPP2 MYCBPAP TBX6 EPM2A RP11-212P7.1 IFITM10 COQ7 TMED7-TICAM2 GPR85 RP1-76C18.1 HTN1 EAF2
AGO4 SAC3D1 MAVS EXD1 BTBD7 TMEM267 TANGO2 SPECC1L-ADORA2A RP11-124L9.6 PHF21A POMT2 RP11-515E23.1 EFL1P1 ZNF624 ZNF684 GSTCD TREM1 ZNF296 PHACTR1 ZNF738 ZNF611 SPPL2A NOA1 RAB6B EFCAB3
SLC35E1 LPGAT1 C1DP1 EID2B NOL9 MDGA1 NEUROD1 ZNF850 CRIPTOP6 TMEM212 PTAFR NXNL2 PWWP2A IL6R LYRM4 RNASEL SPINK9 CTR9 TP53I3 RPL21 PMS2P7 AREL1 IL10RB SEMA5B C6orf132
CFAP157 AURKC CNR2 ARB2A CCNJ SERF1A ZNF699 SORT1 LIPT1 LRRC2 ZNF658B MBTPS2 XXYLT1 ZBTB7A NFAM1 H3P6 ZNF584 ACOT1 MACIR RASL11A ZSWIM7 TMEM126A TMEM91 RP11-497H16.7 RP3-449O17.1
TMEM134 ZNF470 UST ZNF552 ANKRD33B SLC36A1 DNM3 PMS2P1 LRRC28 TSGA10 CRIPT TAF12 EGFLAM LMOD3 TTC39A GAS7 PRTN3 IRS2 TMEM64 TRIM68 C5AR1 FSD2 RPS7P11 RRAGB ENDOV
ATP6V1C2 TM2D2 PPOX SPAG1 RNF111 ZNF567 RPS4XP22 DIPK1A LILRA2 SETP5 MTND5P40 ZNF280C ADGRE1 CWF19L2 IMPA2 TBCCD1 RSKR AVL9 TLCD2 RP11-112N19.1 ALG9 NAMPTP1 ASB1 KIF16B TRIM72
